Organism: Homo sapiens
Source: miEAA, GO Annotations indirect mature

microRNAs (3):
hsa-miR-92a-3p, hsa-miR-378a-5p, hsa-miR-935

microRNA set: transaldolase activity (GO:0004801)
